Organism: Rattus norvegicus
Source: miEAA, GO Annotations indirect mature

microRNAs (11):
rno-miR-146a-5p, rno-miR-181a-5p, rno-miR-182, rno-miR-190a-5p, rno-miR-200a-3p, rno-miR-24-3p, rno-miR-27b-3p, rno-miR-34a-3p, rno-miR-350, rno-miR-351-3p, rno-miR-96-5p

microRNA set: osteoclast differentiation (GO:0030316)
